Organism: Homo sapiens
Source: Harmonizome dataset GeneRIF Biological Term Annotations
Set type: biological term
Association: gene-biological term associations from literature-supported statements describing functions of genes
Measurement: association by literature curation

Genes (10):
- NOX1 (NADPH oxidase 1)
- MAPK1 (mitogen-activated protein kinase 1)
- BECN1 (beclin 1)
- IFNG (interferon gamma)
- BCL2 (BCL2 apoptosis regulator)
- MAPK3 (mitogen-activated protein kinase 3)
- AKT1 (AKT serine/threonine kinase 1)
- PRKACA (protein kinase cAMP-activated catalytic subunit alpha)
- CASP3 (caspase 3)
- TNF (tumor necrosis factor)

Gene list: burnetii
